Organism: Homo sapiens
Source: Harmonizome dataset Pathway Commons Protein-Protein Interactions
Set type: interacting protein
Association: protein-protein associations from low-throughput or high-throughput protein-protein interaction data
Measurement: association by data aggregation

Genes (5):
- LDB1 (LIM domain binding 1)
- SSBP3 (single stranded DNA binding protein 3)
- CDC37 (cell division cycle 37, HSP90 cochaperone)
- TCF3 (transcription factor 3)
- APP (amyloid beta precursor protein)

Gene set: LMX1B
LIM homeobox transcription factor 1, beta. This gene encodes a member of LIM-homeodomain family of proteins containing two N-terminal zinc-binding LIM domains, 1 homeodomain, and a C-terminal glutamine-rich domain. It functions as a transcription factor, and is essential for the normal development of dorsal limb structures, the glomerular basement membrane, the anterior segment of the eye, and dopaminergic and serotonergic neurons. Mutations in this gene are associated with nail-patella syndrome. Alternatively spliced transcript variants encoding different isoforms have been found for this gene. [provided by RefSeq, Mar 2010] (NCBI Entrez Gene Database, 4010)
Link: http://www.ncbi.nlm.nih.gov/gene/4010
